# chromosome 9p deletion syndrome

Organism: Danio rerio
Source: Alliance of Genome Resources disease annotations
Evidence codes: IEA electronic annotation

A chromosomal deletion syndrome characterized by trigonocephaly, flattened occiput midface hypoplasia, long philtrum, prominent forehead, broad flat nasal bridge, anteverted nares, malformed external ears, hypertelorism, hypertonia, delayed psychomotor development and that has material basis in a contiguous gene deletion on the short arm of chromosome 9.

Associated genes (1):
- frem1a (Fras1 related extracellular matrix 1a): implicated via orthology, IEA based on Frem1 (Mmu)

Identifier: DOID:0060732
Synonyms: 9p syndrome; Alfi syndrome; chromosome 9, monosomy 9p; Monosomy 9p; monosomy 9p syndrome
Parent terms: is a chromosomal deletion syndrome
